Organism: Homo sapiens
Source: Gene Ontology annotations
Aspect: cellular component
Evidence codes: IEA electronic annotation; ISS sequence or structural similarity

Genes annotated directly (4):
- ARFGEF2 (ARF guanine nucleotide exchange factor 2): located in, ISS; IEA
- NTSR1 (neurotensin receptor 1): located in, IEA
- PENK (proenkephalin): located in, IEA
- SLC4A8 (solute carrier family 4 member 8): located in, ISS (part of brain); IEA

Further genes annotated to more specific terms (6):
- NLGN3 (neuroligin 3)
- NLGN4X (neuroligin 4 X-linked)
- NLGN2 (neuroligin 2)
- MKLN1 (muskelin 1)
- NLGN4Y (neuroligin 4 Y-linked)
- IQSEC3 (IQ motif and Sec7 domain ArfGEF 3)

GO term: symmetric synapse
A synapse that lacks an electron dense postsynaptic specialization. In vertebtrates, these occur primarily on dendrite shafts and neuronal cell bodies and involve persynapses containing clusters of predominantly flattened or elongated vesicles and are typically inhibitory.
Identifier: GO:0032280
Synonyms: Gray's type II synapse
Parent terms: is a neuron to neuron synapse
Child terms with annotated genes: symmetric, GABA-ergic, inhibitory synapse (4); postsynaptic specialization of symmetric synapse (2)
